Kinase: ITK (IL2 inducible T cell kinase)
Species: Homo sapiens
Database: KEA3, HIPPIE library
Content: binding partners from HIPPIE

Interacting proteins (45):
- PPIA (peptidylprolyl isomerase A)
- GAPDHS (glyceraldehyde-3-phosphate dehydrogenase, spermatogenic)
- ERBB3 (erb-b2 receptor tyrosine kinase 3)
- IKBKG (inhibitor of nuclear factor kappa B kinase regulatory subunit gamma)
- KPNA2 (karyopherin subunit alpha 2)
- AHNAK (AHNAK nucleoprotein)
- HNRNPK (heterogeneous nuclear ribonucleoprotein K)
- FGFR1 (fibroblast growth factor receptor 1)
- LCP2 (lymphocyte cytosolic protein 2)
- PLCG1 (phospholipase C gamma 1)
- EGFR (epidermal growth factor receptor)
- SPRR2A (small proline rich protein 2A)
- CD28 (CD28 molecule)
- IBTK (inhibitor of Bruton tyrosine kinase)
- GRB2 (growth factor receptor bound protein 2)
- LCK (LCK proto-oncogene, Src family tyrosine kinase)
- MET (MET proto-oncogene, receptor tyrosine kinase)
- SH2D2A (SH2 domain containing 2A)
- NSUN6 (NOP2/Sun RNA methyltransferase 6)
- G3BP1 (G3BP stress granule assembly factor 1)
- CBL (Cbl proto-oncogene)
- PLCG2 (phospholipase C gamma 2)
- GAB1 (GRB2 associated binding protein 1)
- FUS (FUS DNA/RNA binding protein)
- HSP90AB1 (heat shock protein 90 alpha family class B member 1)
- SMAD4 (SMAD family member 4)
- SOCS1 (suppressor of cytokine signaling 1)
- DYNC1I2 (dynein cytoplasmic 1 intermediate chain 2)
- HSP90AA1 (heat shock protein 90 alpha family class A member 1)
- BTK (Bruton tyrosine kinase)
- ABI1 (abl interactor 1)
- SRC (SRC proto-oncogene, non-receptor tyrosine kinase)
- FASLG (Fas ligand)
- BMX (BMX non-receptor tyrosine kinase)
- TGFBR1 (transforming growth factor beta receptor 1)
- FYN (FYN proto-oncogene, Src family tyrosine kinase)
- CDC37 (cell division cycle 37, HSP90 cochaperone)
- KHDRBS1 (KH RNA binding domain containing, signal transduction associated 1)
- DOK1 (docking protein 1)
- CD2 (CD2 molecule)
- WAS (WASP actin nucleation promoting factor)
- ERBB2 (erb-b2 receptor tyrosine kinase 2)
- ITK (IL2 inducible T cell kinase)
- BLNK (B cell linker)
- LAT (linker for activation of T cells)
